Organism: Homo sapiens
Source: ChEA3 tissue library, osteoblast
Content: genes co-expressed with the factor in samples of this tissue

Co-expressed genes (300):
U2AF2, RAVER1, PPAN, CLUH, ZNF574, GRWD1, NOC2L, TBC1D10B, SPOUT1, TUT1, DHX37, RBM10, INTS5, PANK4, MED16, CSK, KLF16, CHMP1A, TMEM201, SYMPK, MYBBP1A, PPP5C, FARSA, SHKBP1, DNAJC11,
TRAF7, AP1B1, TMEM222, CANT1, KATNB1, RNF40, RANBP3, PRPF6, SCAF1, UNC45A, RAB35, EDC3, ZC3H18, NMT1, ACD, TBL3, RBM14, TAB1, CCDC86, CD2BP2, SF3B2, STRN4, PMPCA, SGTA, DBNL,
ALG3, RAB5C, BOP1, SMG5, GSK3A, SF3B4, KLHL25, B4GALT3, RIC8A, KHSRP, DNAJA3, DDX23, GCDH, TAF6, RBM4, ZC3H3, DHX16, TTLL12, PES1, SDHA, GEMIN4, TRIM28, RAB1B, GPKOW, RPAP1,
HYAL2, CAPN1, ELAC2, DNAAF5, TMEM39B, POLRMT, RELA, RNF26, CNOT3, MAP3K11, POLDIP3, TRAF2, PRPF19, CCDC71, AAMP, ARF1, ASCC2, BAG6, NOC4L, PTBP1, USP11, CPTP, TRMT1, DUS2, MAEA,
VARS1, CTU2, FASTKD4, SZRD1, MED25, ARHGDIA, DDX56, NELFB, TELO2, RANGAP1, DAXX, EEFSEC, DLST, L3MBTL2, GTF2H4, PAK4, TMEM177, MED22, PHRF1, MEN1, LYPLA2, PPP6R1, APEX2, CAD, SDC1,
UBA1, PUF60, SUV39H1, MED24, GTPBP1, NUDCD3, TMEM132A, SPINDOC, FOXP4, TOX2, NOL6, PRMT1, ERF, MAP7D1, CLPTM1, IFRD2, HNRNPL, DDX28, CDK16, NAT10, ADAT3, CCDC22, FXR2, MAP1S, TRAP1,
SF3A2, SLC39A1, THOP1, ZDHHC18, HDAC1, EIF3B, DNM2, MARK2, SLC19A1, CNP, MBLAC1, HGS, SMPD4, DDX54, PEX14, MFSD2A, PTPA, CAMK1G, IKBKE, ACO2, SF3A1, ELK1, CSNK1D, NUP62, VPS37B,
HPDL, KLC2, PPIF, PYCR3, SMYD5, E2F4, BAHD1, GIT1, PIAS4, SRP68, ATAD3A, PRPF4, C11orf68, TRPC4AP, PFAS, CTB-50L17.10, OTUD5, TBCD, SCYL1, SNRPA, TOE1, LARS2, STIP1, CCAR2, EPN1,
HMGA1, YJU2, FPGS, CCDC137, VPS4A, THAP4, SRRT, ARSI, USB1, SPATC1L, VPS37C, ZBTB9, MCM5, CSRNP1, FLOT2, ZNF710, HIVEP3, UBE2I, DCAF15, DPH2, JMJD7, NFYC, AARS2, MRPS2, CD83,
PTDSS1, G6PC3, ARMC7, PPP2R1A, WDR24, PRXL2B, DMAC2, MLF2, SRC, RBM42, RAB11B, RNF31, CMTR1, TARS2, ARFGAP2, GPRIN1, SCAMP4, RRP9, REEP4, EFTUD2, TNFRSF8, LMF2, SLC25A22, NSFL1C, GIPC1,
KIFC3, PRCC, RPUSD1, HGH1, MDH2, PSMD2, POLD1, DGAT1, GRB7, PCIF1, SHISA5, TRIM21, CHST14, CHERP, IRAK2, RP11-599B13.6, ARHGEF1, IMP4, SMARCB1, MED15, DHX38, PCBP1, RBM19, UBQLN4, KCTD17,
ZNF408, EFHD2, PRKAR1B, NOP2, CXXC1, ZNF296, ARMC6, ADPRS, MGAT1, ARAF, COASY, NOB1, ATP6V0C, FAH, TOR2A, ZNF598, BRPF1, WDR4, SF1, FAM131C, ZNF687, PIK3CD, GPN2, AKT1, WDR46

Transcription factor: GMEB2 (glucocorticoid modulatory element binding protein 2)
